Organism: Mus musculus
Source: miEAA, miRPathDB GO Biological process mature

microRNAs (1):
mmu-miR-2861

microRNA set: protein sumoylation
